# Bulimia Nervosa

Organism: Homo sapiens
Source: DisGeNET, all sources
Class: Mental or Behavioral Dysfunction

Score 0.1 to 0.3 (3):
SLC6A4, CHODL, NKAIN3

Score below 0.1, mostly text-mined (68):
BDNF, OPN1SW, LEP, COMT, DRD4, HTR2A, KRT7, TAL1, SCLY, GHRL, NR3C1, HTR2C, MC4R, MCL1, PYY, DST, CNR1, DPP4, DRD2, FAAH, GCG, GHSR, GLP1R, HTR1B, SLC6A3,
ADIPOQ, BED, AGRP, ALDH1A1, CCND1, ESR1, ESR2, GH1, GPT, HTR1A, HTR3A, IGF1, IGF2, MMP9, NTRK2, OCA2, OXTR, ABCB1, BRD2, SHBG, SLC2A1, SNCA, SULT1A1, TPH1, ST8SIA4,
PEA15, HTR3B, CLOCK, WASF3, CIT, TBC1D9, OR4G1P, ATP8A2, CTNNBIP1, GGCT, FTO, EHMT1, NT5C1B, SYTL5, OR2AG1, LINC00880, MBOAT4, ZGLP1

UMLS: C2267227
